Organism: Homo sapiens
Source: CellMarker 2.0
Tissue: Oral cavity
Condition: Oral Squamous Cell Carcinoma

Marker genes (3):
- SELL (selectin L): experiment (PMID 35401551)
- CCR7 (C-C motif chemokine receptor 7): experiment (PMID 35401551)
- TCF7 (transcription factor 7): experiment (PMID 35401551)

Cell type: Naive T(Th0) cell, Oral cavity, Oral Squamous Cell Carcinoma
Cell Ontology: CL:0000898
Papers: Single-Cell Profiling Reveals Heterogeneity of Primary and Lymph Node Metastatic Tumors and Immune Cell Populations and Discovers Important Prognostic Significance of CCDC51 in Oral Squamous Cell Carcinoma. Frontiers in immunology 2022 (PMID 35401551)
